Disease: Prader-Willi syndrome
Species: Rattus norvegicus
Database: Alliance of Genome Resources disease annotations
Description: A chromosomal disease that is characterized by weak muscle tone, feeding difficulties, poor growth, and delayed development. Beginning in childhood, affected individuals develop an insatiable appetite, which leads to chronic overeating and obesity.
Identifier: DOID:11983
Synonyms: Labhart Willi Prader Fanconi syndrome; Labhart Willi Syndrome; Prader Labhart Willi Syndrome; PWS; Royer's Syndrome; Royers Syndrome
Parent terms: is a chromosomal disease; is a intellectual disability; is a syndrome; is a Multiple Abnormalities; is a obesity
Child terms with annotated genes: Schaaf-Yang syndrome (2)
Evidence codes: IEA electronic annotation

Associated genes (7):
- Ghrl (ghrelin and obestatin prepropeptide): marker via orthology, IEA based on GHRL (Hsa)
- Hcrt (hypocretin neuropeptide precursor): marker via orthology, IEA based on HCRT (Hsa)
- Htr2c (5-hydroxytryptamine receptor 2C): implicated via orthology, IEA based on Htr2c (Mmu)
- Magel2 (MAGE family member L2): implicated via orthology, IEA based on Magel2 (Mmu)
- Ndn (necdin, MAGE family member): implicated via orthology, IEA based on NDN (Hsa), Ndn (Mmu)
- Peg12 (paternally expressed 12): implicated via orthology, IEA based on Peg12 (Mmu)
- Snrpn (small nuclear ribonucleoprotein polypeptide N): implicated via orthology, IEA based on SNRPN (Hsa); IEA based on Snrpn (Mmu)

Further genes annotated to more specific terms (1):
- Cyfip1 (cytoplasmic FMR1 interacting protein 1)
